THAP7 (THAP domain containing 7)
Homo sapiens, ChEA3 tissue library, skin

Content: genes co-expressed with the factor in samples of this tissue

Co-expressed genes (300):
HMGN2P23, SNRPEP7, HMGB1P46, SNF8, DNLZ, RP11-23J9.6, BOLA1, AC108059.2, GNL2P1, NRBF2P4, AC090286.2, ECEL1P2, SEPTIN10P1, AC013399.3, RPS15AP38, RFX1, RP3-347M6.2, RPS7P14, RP11-377K22.2, COX20P2, HERC2P7, AC000041.8, RPSAP26, KRT18P24, GINS2,
SETP3, RP11-536P16.2, PTGES3P3, CTD-2666L21.3, PPP1R3D, SEC13, EFCAB14P1, IFI27L2, OR6K1P, LRRC37A7P, SH3BP4, NFKBIB, COL20A1, LIPA, FRG1KP, RP11-283C24.2, CCDC71, COX7B2, AOC4P, DDX59, EP400, RAD21, SYCE1, DDX20, GAPDHP66,
RP11-334A14.2, RP11-419L20.2, MRNIP, VEPH1, AC007365.4, AC012493.1, HMGB1P12, RP11-321C24.4, APIP, AC068657.2, CIB2, RP11-174N3.4, CCDC137, RP3-476K8.4, RP11-383G10.3, HMGN2P4, SLC5A6, CH17-184J24.1, BOLA2P2, RP3-468K18.5, RP11-64B16.2, RP5-1009N12.1, RP11-819M15.2, CEP295NL, KPNA4,
RABEP1, DCTN1, TTLL2, RP11-248J23.5, SLC22A9, AP001052.1, RP11-624L12.1, TMEM210, SULT1C4, COQ7, MED19, AC243587.1, HMGN2P5, SRR, RP11-326C3.16, HTATSF1, PMCHL2, AC005786.3, RP3-370M22.8, NBPF9, RP11-334L9.1, RPL12P2, PDP2, BTBD7, MCCC1,
TMCO2, POC1B-GALNT4, AC073072.1, TMPRSS7, RPL12P11, HEATR6, EPHA10, RP5-961K14.2, RP11-134E15.2, RP11-673C5.1, PABIR2, C10orf143, ZCCHC4, RP11-515E23.1, EEF1G, ZNF182, EEA1, PBDC1, PPP1CA, RP11-570L14.1, KBTBD11-OT1, CLEC1A, BCL7C, ARPC4, SAXO5,
ZNF160, PRMT8, RP11-613M5.2, TCEA1P2, ZMAT2, GUSBP3, STKLD1, DHX8, TIMM13, CAMKK2, ATP5IF1, RP11-77K12.1, ZBTB49, IRF5, CUX1, DMBX1, TMEM236, MRPS22, KPTN, RP11-244E17.1, DECR2, PDCD2, HSP90AB2P, ING2, LRRC10,
AADAT, KMT5C, RP11-124L9.1, CCDC159, RP11-492D6.3, RP11-34P1.2, EPB41L2, RP13-198D9.4, MICOS13, OBSCN-AS1, GJD2, NSRP1, PANO1, LDHC, TMEM160, CCDC13, RABIF, MRPL14, DRC12, ATP5F1D, IL40, ZRSR2, PYCR3, SHH, AC091304.1,
CTD-2031P19.4, RPL41P5, HAUS8, NUDT2, CPSF7, MIXL1, KAT7, BCL2L14, OTUD5, MRTO4, COPS9, TRIM44, E2F3P2, SMC3, APRT, LRTM1, HRG, CCDC34, RUNDC1, CDK10, PTPN2, HS3ST1, CTC-454I21.3, RAB11FIP3, CIAO3,
RP11-641D5.1, SDF2L1, PSMC1P1, TXNL4A, LDHBP1, NSRP1P1, PRDM16, CFDP1, SDHA, RP11-99A14.1, RPS6KB2, EFCAB10, RP11-730A19.5, DUSP12, BABAM1, RP5-1174J21.1, SBDS, OLA1P2, RP4-701O16.5, ANKS1B, SUPT20H, THAP12, B9D2, PCDHGA2, MPHOSPH8,
REEP4, SCYL3, CCDC171, IGHD2OR15-2A, IGHD2OR15-2B, RP11-677O4.5, TSPY14P, USP9YP18, REXO1L5P, NELFCD, LA16C-2F2.5, IGHVII-22-1, NIT2, GU182338.2, AC008641.1, CTD-3216D2.4, RP11-395E19.5, AC005042.1, AC006499.9, AC008622.1, AC009121.1, AC011380.1, AC012363.1, AC016734.1, AC018902.1,
AC022210.1, AC026449.1, AC055866.1, AC063956.1, AC063956.2, AC069499.1, AC073130.2, AC104581.1, AC105009.1, AL138751.1, AL158839.1, AL162426.1, AL356135.1, AP001888.1, CH17-184J24.2, CH17-184J24.3, CH17-184J24.4, CH17-220P3.1, CH17-220P3.2, CH17-220P3.3, CR759815.1, CR847794.1, CT476828.15, CT476828.7, CT476828.8,
GU182339.6, GU182343.5, GU182351.11, GU182354.3, GU182354.5, GU182358.3, IGHD1-1, IGHD1-14, IGHD1-20, IGHD1-26, IGHD1-7, IGHD1OR15-1A, IGHD1OR15-1B, IGHD2-21, IGHD4-11, IGHD4-17, IGHD4-23, IGHD4-4, IGHD4OR15-4A, IGHD4OR15-4B, IGHD5-12, IGHD5-18, IGHD5-24, IGHD5-5, IGHD5OR15-5A
